Relations of Homo sapiens TNFRSF8 in curated interaction databases, through Pathway Commons

TNFRSF8 interacts with ALK (HPRD) [PMID 10641597]; ATP6V1D (IntAct/BioGRID) [PMID 28514442, 33961781]; BCL6 (IntAct/BioGRID) [PMID 16147992]; BLOC1S1 (IntAct/BioGRID) [PMID 28514442, 33961781]; CCDC112 (IntAct/BioGRID) [PMID 28514442, 33961781]; CDC6 (IntAct/BioGRID) [PMID 28514442, 33961781]; CEP57 (IntAct/BioGRID) [PMID 28514442, 33961781]; DAPK3 (IntAct/BioGRID) [PMID 28514442, 33961781]; DPY19L1 (IntAct/BioGRID) [PMID 28514442, 33961781]; EXOC1 (IntAct/BioGRID) [PMID 28514442, 33961781]; FHL2 (IntAct/BioGRID) [PMID 28514442, 33961781]; FZR1 (BioGRID) [PMID 33306668]; GOLPH3 (IntAct/BioGRID) [PMID 28514442]; GOLPH3L (IntAct/BioGRID) [PMID 28514442, 33961781]; KIF3A (IntAct/BioGRID) [PMID 28514442, 33961781]; NAA20 (IntAct/BioGRID) [PMID 28514442, 33961781]; NAA25 (IntAct/BioGRID) [PMID 28514442, 33961781]; NDC1 (IntAct/BioGRID) [PMID 28514442]; RACGAP1 (IntAct/BioGRID) [PMID 28514442]; SNAP47 (BioGRID) [PMID 33961781]; SPATS2 (IntAct/BioGRID) [PMID 28514442, 33961781]; TDP2 (BioGRID/HPRD) [PMID 10764746]; TNFSF8 (DIP/BioGRID/HPRD) [PMID 10768840, 11754357]; TRAF1 (BIND/IntAct/BioGRID/HPRD) [PMID 8627180, 8662842, 9168896, 28514442, 33961781]; TRAF2 (BIND/IntAct/BioGRID/HPRD) [PMID 8662842, 8999898, 9104814, 9168896, 10518213, 10860854 and 3 more].
TNFRSF8 interacts with TRAF3 (BIND/IntAct/BioGRID/HPRD) [PMID 8662842, 9168896, 28514442, 33961781]; TRAF5 (BioGRID/HPRD) [PMID 8999898, 9511754]; TRAIP (BioGRID/HPRD) [PMID 9104814].